regulation of lamellipodium assembly
Drosophila melanogaster, Gene Ontology annotations

Any process that modulates the rate, frequency or extent of the formation of a lamellipodium, a thin sheetlike extension of the surface of a migrating cell.

Identifier: GO:0010591
Parent terms: is a regulation of plasma membrane bounded cell projection assembly; is a regulation of lamellipodium organization
Regulates: regulates lamellipodium assembly
Child terms with annotated genes: positive regulation of lamellipodium assembly (9); negative regulation of lamellipodium assembly (2)
Aspect: biological process
Evidence codes: IBA biological aspect of ancestor; IMP mutant phenotype

Genes annotated directly (7):
- cpa (capping protein alpha): involved in, IMP PMID:17331727
- cpb (capping protein beta): involved in, IMP PMID:17331727
- ena (enabled): involved in, IMP PMID:19846663
- ssh (slingshot): involved in, IMP PMID:17331727
- Tm1 (Tropomyosin 1): involved in, IMP PMID:17331727
- tsr (twinstar): involved in, IMP PMID:17331727
- twf (twinfilin): involved in, IMP PMID:17331727; IBA

Further genes annotated to more specific terms (11):
par-6, hep, SCAR, HSPC300, CG32066, Arp3, Cdc42, psidin, aPKC, Rac1, Abl
